Set: Overview of nanoparticle effects
Species: Homo sapiens
Database: Harmonizome dataset WikiPathways Pathways 2024
Link: https://www.wikipathways.org/pathways/WP3287.html
Set type: pathway
Association: protein-pathway associations from curated pathways
Measurement: association by literature curation

Genes (19):
COL4A1, CXCL8, PTK2, PTGS2, HMOX1, CCND3, FN1, PIK3CD, TNF, BAX, NFRKB, BCL2, IL6, LAMA3, CRP, PTGS1, ITGAD, CDH3, AKT3
